FAM208B
Homo sapiens, miEAA, miRTarBase mature

microRNAs (27):
hsa-miR-106a-3p, hsa-miR-142-3p, hsa-miR-149-5p, hsa-miR-26b-5p, hsa-miR-29a-5p, hsa-miR-320a-3p, hsa-miR-320b, hsa-miR-320c, hsa-miR-320d, hsa-miR-340-5p, hsa-miR-3606-3p, hsa-miR-3674, hsa-miR-4252, hsa-miR-4280, hsa-miR-4330, hsa-miR-4429, hsa-miR-4504, hsa-miR-4699-3p, hsa-miR-504-5p, hsa-miR-513a-3p, hsa-miR-513c-3p, hsa-miR-520d-5p, hsa-miR-524-5p, hsa-miR-542-3p, hsa-miR-549a-3p,
hsa-miR-6073, hsa-miR-6512-5p
